GO term: regulation of behavior
Species: Mus musculus
Database: Gene Ontology annotations
Description: Any process that modulates the frequency, rate or extent of behavior, the internally coordinated responses (actions or inactions) of whole living organisms (individuals or groups) to internal or external stimuli.
Identifier: GO:0050795
Synonyms: regulation of behaviour
Parent terms: is a regulation of multicellular organismal process
Regulates: regulates behavior
Child terms with annotated genes: regulation of circadian sleep/wake cycle (37); positive regulation of behavior (48); negative regulation of behavior (39); regulation of feeding behavior (56); regulation of locomotion involved in locomotory behavior (12); regulation of male mating behavior (4); regulation of locomotor rhythm (4); regulation of grooming behavior (7); regulation of behavioral fear response (18)
Aspect: biological process
Evidence codes: IDA direct assay; IEA electronic annotation; IMP mutant phenotype; ISO sequence orthology

Genes annotated directly (8):
- Ahi1 (Abelson helper integration site 1): involved in, IMP PMID:20956301
- Aim2 (absent in melanoma 2): involved in, IDA PMID:32350463
- Baiap3 (BAI1-associated protein 3): involved in, IMP PMID:23698091
- Hoxa1 (homeobox A1): involved in, ISO
- Htr2b (5-hydroxytryptamine (serotonin) receptor 2B): involved in, IMP PMID:21179162; IEA; ISO
- Mbd5 (methyl-CpG binding domain protein 5): involved in, ISO
- Mdk (midkine): involved in, IMP PMID:10096022
- Reln (reelin): involved in, IMP PMID:20357114

Genes annotated directly: involved in, IEA (5):
- Drd2 (dopamine receptor D2)
- Htr1a (5-hydroxytryptamine (serotonin) receptor 1A)
- Htr1b (5-hydroxytryptamine (serotonin) receptor 1B)
- Htr1d (5-hydroxytryptamine (serotonin) receptor 1D)
- Mtor (mechanistic target of rapamycin kinase)

Further genes annotated to more specific terms (117):
- Opn4 (opsin 4 (melanopsin))
- Ptger3 (prostaglandin E receptor 3 (subtype EP3))
- Gpr171 (G protein-coupled receptor 171)
- Mc1r (melanocortin 1 receptor)
- Ptgds (prostaglandin D2 synthase (brain))
- Crh (corticotropin releasing hormone)
- Qrfp (pyroglutamylated RFamide peptide)
- Dgat1 (diacylglycerol O-acyltransferase 1)
- Il6 (interleukin 6)
- Hdac2 (histone deacetylase 2)
- Fto (FTO alpha-ketoglutarate dependent dioxygenase)
- Mtnr1b (melatonin receptor 1B)
- Zfhx3 (zinc finger homeobox 3)
- Trh (thyrotropin releasing hormone)
- Ephb2 (Eph receptor B2)
- Stra6 (stimulated by retinoic acid gene 6)
- Ptger1 (prostaglandin E receptor 1 (subtype EP1))
- Cntnap4 (contactin associated protein-like 4)
- Cartpt (CART prepropeptide)
- Oprk1 (opioid receptor, kappa 1)
- Penk (preproenkephalin)
- Grpr (gastrin releasing peptide receptor)
- Npy2r (neuropeptide Y receptor Y2)
- Nmu (neuromedin U)
- Mef2c (myocyte enhancer factor 2C)
- Insl5 (insulin-like 5)
- Ins2 (insulin II)
- Pmch (pro-melanin-concentrating hormone)
- Lepr (leptin receptor)
- Slc24a4 (solute carrier family 24 (sodium/potassium/calcium exchanger), member 4)
- Ptger2 (prostaglandin E receptor 2 (subtype EP2))
- Esp22 (exocrine gland secreted peptide 22)
- Tacr3 (tachykinin receptor 3)
- Grp (gastrin releasing peptide)
- Rspo1 (R-spondin 1)
- Crhr2 (corticotropin releasing hormone receptor 2)
- Kcna2 (potassium voltage-gated channel, shaker-related subfamily, member 2)
- Fxr1 (FMR1 autosomal homolog 1)
- Cckbr (cholecystokinin B receptor)
- Retn (resistin)
- Vps35 (VPS35 retromer complex component)
- Ankrd26 (ankyrin repeat domain 26)
- Ceacam2 (CEA cell adhesion molecule 2)
- Ahr (aryl-hydrocarbon receptor)
- Drd3 (dopamine receptor D3)
- Mc3r (melanocortin 3 receptor)
- Insr (insulin receptor)
- Csf2 (colony stimulating factor 2 (granulocyte-macrophage))
- Ghrl (ghrelin)
- Npas2 (neuronal PAS domain protein 2)
- Chrnb2 (cholinergic receptor nicotinic beta 2 subunit)
- Gnai1 (G protein subunit alpha i1)
- Adrb1 (adrenergic receptor, beta 1)
- Ins1 (insulin I)
- Ntsr1 (neurotensin receptor 1)
- Grin2b (glutamate receptor, ionotropic, NMDA2B (epsilon 2))
- Ghrhr (growth hormone releasing hormone receptor)
- Cfap20 (cilia and flagella associated protein 20)
- Casp1 (caspase 1)
- Ghrh (growth hormone releasing hormone)
- Cort (cortistatin)
- Trpc2 (transient receptor potential cation channel, subfamily C, member 2)
- Nr1d1 (nuclear receptor subfamily 1, group D, member 1)
- Fam237b (family with sequence similarity 237, member B)
- Ttc21b (tetratricopeptide repeat domain 21B)
- Parp1 (poly (ADP-ribose) polymerase family, member 1)
- Mc4r (melanocortin 4 receptor)
- Pyy (peptide YY)
- Nr2c2 (nuclear receptor subfamily 2, group C, member 2)
- Ift88 (intraflagellar transport 88)
- Adora2a (adenosine A2a receptor)
- Gria1 (glutamate receptor, ionotropic, AMPA1 (alpha 1))
- Ucn (urocortin)
- Cck (cholecystokinin)
- Npsr1 (neuropeptide S receptor 1)
- Opn3 (opsin 3)
- Pomc (pro-opiomelanocortin-alpha)
- Mecp2 (methyl CpG binding protein 2)
- Dlg4 (discs large MAGUK scaffold protein 4)
- Nlgn1 (neuroligin 1)
- Shank3 (SH3 and multiple ankyrin repeat domains 3)
- Rag1 (recombination activating 1)
- Nps (neuropeptide S)
- Ptger4 (prostaglandin E receptor 4 (subtype EP4))
- Hdac4 (histone deacetylase 4)
- Nr3c1 (nuclear receptor subfamily 3, group C, member 1)
- Esr2 (estrogen receptor 2 (beta))
- Per3 (period circadian clock 3)
- Uts2r (urotensin 2 receptor)
- Dbn1 (drebrin 1)
- Gla (galactosidase, alpha)
- Gad1 (glutamate decarboxylase 1)
- Eif2ak4 (eukaryotic translation initiation factor 2 alpha kinase 4)
- Ada (adenosine deaminase)
- Rxfp4 (relaxin family peptide receptor 4)
- Nrxn1 (neurexin I)
- Ghsr (growth hormone secretagogue receptor)
- Npy (neuropeptide Y)
- Apoe (apolipoprotein E)
- Mchr1 (melanin-concentrating hormone receptor 1)
- Gja1 (gap junction protein, alpha 1)
- Adora1 (adenosine A1 receptor)
- Hcrtr2 (hypocretin (orexin) receptor 2)
- Uts2 (urotensin 2)
- Alb (albumin)
- Nts (neurotensin)
- Agrp (agouti related neuropeptide)
- Nr4a3 (nuclear receptor subfamily 4, group A, member 3)
- Crhr1 (corticotropin releasing hormone receptor 1)
- Arrdc3 (arrestin domain containing 3)
- Oprl1 (opioid receptor-like 1)
- Cnr1 (cannabinoid receptor 1)
- Fam237a (family with sequence similarity 237, member A)
- Napepld (N-acyl phosphatidylethanolamine phospholipase D)
- Sgip1 (SH3-domain GRB2-like (endophilin) interacting protein 1)
- Stat3 (signal transducer and activator of transcription 3)
- Drd1 (dopamine receptor D1)
